# PMC6173309-NIHMS78948-supplement-Supplementary Tables.xlsx-S7 PFM models-Unnamed 2 MSX2

Organism: Homo sapiens
Source: Enrichr library Rummagene transcription factors
Set type: gene sets mined from supplementary tables of open-access papers
Resource: https://rummagene.com/

Genes (194):
TCF4 MYBL2 MEIS3P1 FOXO6 SOX10 RFX3 GATA6 POU4F1 PAX7 IRF8 EVX2 CREB3L1 TGIF2LY RAX SREBF1 EN1 FOXO4 MNX1 DLX1 NFATC2 BHLHA15 THRB TGIF2LX RFX2 RFX1
TFEC ELF1 CDX1 NKX2-3 HMX1 FOXK2 MAFA ARX GSX1 ELF4 GSC2 TFE3 HOXC10 OTX2 NANOGP8 SOX12 HOXB7 HES5 OLIG2 FOXJ2 PHOX2B HOXA2 FOXB1 POU4F2 RFX4
TFEB SOX2 ELF5 LEF1 ETV4 HOXD12 HOXC11 FOXI1 HSF1 ESX1 SIX6 ATOH1 YBX1 GATA3 HOXD9 PITX2 NFKB2 TFAP2B ZIC4 TBX4 BHLHE40 LBX2 ETV5 NFATC1 SOX14
MLX TCF12 ALX3 ERG HOXB13 DLX5 TFAP4 POU2F3 ATF3 RUNX3 VAX1 PROX1 HOXD4 PDX1 PITX1 JUND GATA4 POU2F2 SOX7 ELK3 ONECUT2 CCDC169-SOHLH2 NFATC4 MEIS2 ZIC1
BARHL1 OTX1 PAX2 CREB1 IRF3 PROP1 ZGLP1 CEBPE NR3C2 FIGLA USF2 FLI1 MAFG FOXE1 MYCN NKX6-2 TBX21 HES2 TFAP2C HOXD10 MSX2 EVX1 ATF2 SOX11 PAX1
CEBPB TBX3 IRX1 MEIS3P2 MSX1 CREB3L4 VAX2 DLX4 FOXK1 PITX3 SOHLH2 GSX2 RFX5 FOXA2 MIXL1 VSX1 DMBX1 VSX2 FOXD2 PRRX1 ISL1 CREM LMX1A POU3F2 EOMES
NR4A2 CREB5 SOX18 FOXO1 XBP1 HOXD3 NHLH1 CLOCK NANOG NFATC3 HOXA10 TBX2 NKX2-4 POU3F4 SRF ETV1 HMBOX1 EN2 NANOGP1 DRGX POU1F1 GATA2 TLX2 HSF4 TGIF2
DLX2 TBXT MYBL1 MYOG IRX5 PKNOX2 LMX1B BHLHE22 GLI3 E2F8 SREBF2 SPIB MAF POU4F3 FOXD3 MEIS3 FEV ELF2 CUX1

Study: PMC6173309
